HP_ABNORMAL_CONUS_TERMINALIS_MORPHOLOGY
Homo sapiens, MSigDB 2026.2.Hs, Human Phenotype Ontology

Abnormal conus terminalis morphology. Any structural anomaly of the conus terminalis, which is the distal bulbous part of the spinal cord at the location where the spinal cord tapers and ends (usually between the L1 and L2 lumbar vertebrae). []

Exact source: HP:0031938

Members (36):
SALL1, TRAF7, RAD51, CPLX1, CTBP1, FGFRL1, ARPC4, SCAF4, EXT1, VANGL1, DMRT2, KDM1A, NCAPG2, PRMT7, ZMYM2, AMOTL1, SPTSSA, RASA1, CTNNB1, TRAPPC14, DARS1, NFIA, NSD2, LETM1, EXT2,
SUPT16H, HAAO, NOTCH3, PIK3CA, MNX1, CREBBP, NELFA, KDM6B, HOXA13, HNRNPH1, PIGG
